GO term: ubiquitin activating enzyme activity
Species: Drosophila melanogaster
Database: Gene Ontology annotations
Description: Catalysis of the reaction: E1 + ubiquitin + ATP--> E1-ubiquitin + AMP + PPi, where the E1-ubiquitin linkage is a thioester bond between the C-terminal glycine of Ub and a sulfhydryl side group of an E1 cysteine residue. This is the first step in a cascade of reactions in which ubiquitin is ultimately added to a protein substrate.
Identifier: GO:0004839
Parent terms: is a ubiquitin-like modifier activating enzyme activity
Aspect: molecular function
Evidence codes: IBA biological aspect of ancestor; IDA direct assay; IEA electronic annotation

Genes annotated directly (2):
- Taf1 (TBP-associated factor 1): enables, IDA PMID:11009423
- Uba1 (Ubiquitin activating enzyme 1): enables, IDA PMID:23873149; IEA; IBA
